Organism: Canis lupus familiaris
Source: Gene Ontology annotations
Aspect: cellular component
Evidence codes: IBA biological aspect of ancestor; IEA electronic annotation

Genes annotated directly (4):
- MOSPD2 (motile sperm domain containing 2): is active in, IBA | located in, IEA
- STARD3 (StAR related lipid transfer domain containing 3): is active in, IBA | located in, IEA
- STARD3NL (STARD3 N-terminal like): is active in, IBA | located in, IEA
- TMCC1 (transmembrane and coiled-coil domain family 1): located in, IEA

Genes annotated directly: is active in, IEA (4):
PDZD8, OSBPL1A, OSBPL10, OSBPL9

GO term: endoplasmic reticulum-endosome membrane contact site
A contact site between the endoplasmic reticulum membrane and the endosome membrane.
Identifier: GO:0140284
Synonyms: ER-endosome membrane contact site
Parent terms: is a endoplasmic reticulum-endolysosomal membrane contact site
